Organism: Caenorhabditis elegans
Source: WormEnrichr library Phenotypes WormBase 2018
Set type: genes associated with a phenotype

Genes (18):
- 21ur-13012 (ncRNA)
- age-1 (Phosphatidylinositol 3-kinase age-1)
- akt-1 (Serine/threonine-protein kinase akt-1)
- akt-2 (Serine/threonine-protein kinase akt-2)
- casy-1 (Calsyntenin C-terminal domain-containing protein;Secreted calsyntenin-1)
- cng-1 (Cyclic nucleotide-binding domain-containing protein)
- daf-16 (Forkhead box protein O)
- daf-18 (Phosphatidylinositol 3,4,5-trisphosphate 3-phosphatase and dual-specificity protein phosphatase daf-18)
- daf-2 (Insulin-like receptor subunit beta;Protein kinase domain-containing protein;receptor protein-tyrosine kinase)
- gcy-28 (Receptor-type guanylate cyclase gcy-28)
- glc-3 (Ig-like domain-containing protein)
- hen-1 (HEsitatioN behavior)
- pdk-1 (3-phosphoinositide-dependent protein kinase 1)
- R13H8.3 (ncRNA)
- R13H8.4 (ncRNA)
- R13H8.5 (ncRNA)
- scd-2 (ALK tyrosine kinase receptor homolog scd-2)
- sgk-1 (Serine/threonine-protein kinase sgk-1)

Set: conflicting sensory integration variant WBPhenotype:0001999
